12136251-table5
Homo sapiens, Harmonizome dataset GeneSigDB Published Gene Signatures

Study: PMID:12136251
Link: http://genesigdb.org/genesigdb/signaturedetail.jsp?signatureId=12136251-table5
Set type: PubMedID
Association: gene-PubMedID associations by PubMedID of publication reporting gene signature
Measurement: association by data aggregation

Genes (32):
- MX1 (MX dynamin like GTPase 1)
- HBA1 (hemoglobin subunit alpha 1)
- RGL1 (ral guanine nucleotide dissociation stimulator like 1)
- DAXX (death domain associated protein)
- HLA-A (major histocompatibility complex, class I, A)
- COTL1 (coactosin like F-actin binding protein 1)
- ARHGDIB (Rho GDP dissociation inhibitor beta)
- DUSP6 (dual specificity phosphatase 6)
- HCLS1 (hematopoietic cell-specific Lyn substrate 1)
- FCGR2B (Fc gamma receptor IIb)
- PTN (pleiotrophin)
- FCGR3A (Fc gamma receptor IIIa)
- SLA (Src like adaptor)
- IL10RA (interleukin 10 receptor subunit alpha)
- IGLL1 (immunoglobulin lambda like polypeptide 1)
- CXCL14 (C-X-C motif chemokine ligand 14)
- TMSB4Y (thymosin beta 4 Y-linked)
- EPB41L3 (erythrocyte membrane protein band 4.1 like 3)
- LITAF (lipopolysaccharide induced TNF factor)
- VIM (vimentin)
- IFI16 (interferon gamma inducible protein 16)
- FYN (FYN proto-oncogene, Src family tyrosine kinase)
- TAC1 (tachykinin precursor 1)
- PSME1 (proteasome activator subunit 1)
- RGS2 (regulator of G protein signaling 2)
- DUSP5 (dual specificity phosphatase 5)
- CD36 (CD36 molecule (CD36 blood group))
- TIMP3 (TIMP metallopeptidase inhibitor 3)
- HBB (hemoglobin subunit beta)
- SMARCE1 (SWI/SNF related BAF chromatin remodeling complex subunit E1)
- WARS1 (tryptophanyl-tRNA synthetase 1)
- PTPN21 (protein tyrosine phosphatase non-receptor type 21)
